Erythroid cell, Undefined
Mus musculus, CellMarker 2.0

Cell Ontology: CL:0000232
Papers: Microcytosis in ank/ank mice and the role of ANKH in promoting erythroid differentiation. Experimental cell research 2007 (PMID 17950726)
Tissue: Undefined
Condition: normal

Marker genes (2):
- E-cadherin: experiment (PMID 17950726)
- Endoglin: experiment (PMID 17950726)
